myosin ii complex
Homo sapiens, Harmonizome dataset COMPARTMENTS Curated Protein Localization Evidence Scores

A myosin complex containing two class II myosin heavy chains, two myosin essential light chains and two myosin regulatory light chains. Also known as classical myosin or conventional myosin, the myosin II class includes the major muscle myosin of vertebrate and invertebrate muscle, and is characterized by alpha-helical coiled coil tails that self assemble to form a variety of filament structures. (Gene Ontology, GO_0016460)

Set type: cellular component
Association: protein-cellular component associations by integrating evidence from manual literature curation
Measurement: association by literature curation

Genes (25):
MYH13, MYH2, MYH1, MYH6, MYH7, MYH8, MYH4, MYH3, MYH14, MYH9, MYH11, MYH10, MYL5, MYL3, MYL1, MYL9, MYL6B, MYOM1, MYBPC3, MYL11, TRIM32, SHROOM4, SHROOM1, MYL12A, MYL12B
